Organism: Homo sapiens
Source: ChEA3 tissue library, prostate
Content: genes co-expressed with the factor in samples of this tissue

Co-expressed genes (300):
TTI1, KLRG2, CDC20, ST6GALNAC4, NUP188, PLK1, OR3A2, OR3A1, MRPS2, QRFPR, SACK1D, KIF20A, AURKA, BYSL, MAPKAP1, POLE3, KRT7, ENTR1, NOL6, PKMYT1, DIAPH1, RAE1, TMEM185B, ZFP57, GPRIN1,
MED27, FSCN1, WDR5, ACTR5, STOML2, TPX2, GART, PIGU, MYBL2, RP11-320N7.1, MMS19, FAM81A, PPIL1, NRM, RPP25, HASPIN, UBE2C, SLC35B2, IMPDH1, OR1R1, GTF3C4, PNLDC1, GAL, SIGMAR1, CDH4,
MED22, MTHFD1, QSOX2, KNSTRN, UTP4, DDX31, WRAP53, AURKB, SLC35A4, INTS5, FUCA2, SNRPC, ZDHHC12, GEMIN4, FBL, GREP1, ASB13, KPNA2, CCNB2, CSTF1, SLC25A24P2, TMEM250, STEAP3, CDCA7, PDCD2L,
KLF16, FANCG, RTN4R, MRPS18B, ADRM1, MROH6, CDC25B, ALDH1B1, ERVMER34-1, NFS1, ALKBH1, DUSP9, SLC25A43, SUV39H1, PRMT5, ACSS2, KRT18P28, FARSB, REXO4, PTPN1, ZBTB9, ZNF296, ARMC6, TUBB4B, FASTKD4,
HROB, EIF4H, GNPDA1, SSRP1, FANCE, DOLK, IPO5, RUVBL2, MCM7, CDC20P1, NELFB, MCMBP, KRT18, RP11-887P2.3, CEP55, VARS1, GRK6, TUBA1C, EPOP, MELK, MARVELD1, VDR, GTF3C5, DPM2, TMEM177,
NOC4L, AHCY, MTFR2, UQCRFS1P1, MCM6, PMPCA, POLR1B, RNF26, MRPL2, CDC45, SF3A2, TMEM203, AAR2, CCNB1, YWHAB, PPP2R5D, MRPS18A, SKA3, CDCA7L, PTTG1, TUBB, MRPL4, NCLN, RP11-529K1.3, EIF3D,
PSMD5, PGAM1, STEAP1B, PTBP1, TOR2A, KIFC1, CCT7, MYLK2, CDCA4, YDJC, ACD, COASY, PRPF4, COLGALT1, BCL2L12, RRP1B, HSPBP1, GEMIN5, LAD1, RACGAP1, USP39, TP53, NPM3, SLC27A4, DHX35,
SF3B4, RCC1, DNAAF5, SFXN1, EFTUD2, MIEF1, TRIP13, SGTA, TRAP1, MAP7D2, TBCC, DDX39A, HPS6, HOXC8, ABCF2, LSM2, PSMC4, MED24, KRT8P32, PI4K2A, COX10, DHX16, SMG8, URM1, MAPRE1,
PHF19, PRC1, PTGES2, TFDP1, RP11-424C20.2, LRR1, EIF3K, TOR4A, F12, CHTF8, RP4-539M6.19, NECTIN1, TBL3, TTK, DCAF15, WDR46, HJURP, AIMP2, ZC3HC1, ADA, MRPL45, NIPA2, DEPDC1B, DDX28, RPS2P35,
TRIM14, TSR1, CCNF, RANBP1, YTHDF1, KARS1, BICD2, MCM2, SNRPA, PRDM12, ANKRD20A10P, KRT18P48, PDSS1, BAK1, DLST, SCARB1, ZW10, LRRC59, CCNA2, RPL5P19, ZDHHC16, ADISSP, C6orf136, TCOF1, MCTS2,
EBP, H2AC10P, NCBP1, UBL7, RFC3, MESP2, PRICKLE3, TOMM40, GPAT2, CDK5RAP1, ENO1, CENPA, UBAC1, RPS6KA4, TBL2, MRPL11, EIF6, ELAC2, MAD2L1BP, ARPC1A, PSMG1, UBR7, RFC2, PIGO, BZW2,
RACK1, GLRX3, CAV1, THAP4, NDUFA8, PROSER2, GTF2H4, TMEM171, PHF5A, MCRS1, NACC1, MCM5, CSNK2B, GTF3A, PLIN3, PA2G4, SDHA, NUP205, MEST, PGAM4, MCM3, SAPCD2, NCAPD2, GAPDHP67, TRMT1

Transcription factor: LHX6 (LIM homeobox 6)
